HES7 (hes family bHLH transcription factor 7)
Homo sapiens, ChEA3 tissue library, ovary

Content: genes co-expressed with the factor in samples of this tissue

Co-expressed genes (300):
SCAND3 NOP56 MAPK9 FCGR2A RP11-475C16.1 CTC1 CDC5L CCAR1 HNRNPA1L3 ADCY9 DPP9 AC016739.2 C19orf48P TAF1D IGHV1-46 ZNF75A IGKV1-39 CST3 IGHG3 WDR74 CD79A H2BP1 MZB1 ATP2A3 IGLL5
IKZF1 ITGB7 IGLV3-21 PTPRCAP CSKMT S1PR3 TYMP TENT5C IGKV3D-15 CPNE5 C1QC ITGAL IGHG2 APOE SEPTIN1 CYBC1 MTRNR2L3 SASH3 RNPEPL1 IGKV1-9 CSF1R IGHV1-3 CORO1A UBAP2L IGHG1
ARHGAP45 SBF1 KLHL6 PEPD HBA1 GUK1 IL21R STAB1 TIFAB VEGFB FCGRT PLXND1 TMEM107 ADAMTS2 SLCO2B1 HYAL2 LRP1 CLDN5 CORO7-PAM16 CSK IGHV4-59 DBP IGKV1-5 NLRC5 IGHV1-24
IRF8 MYO1G TYROBP ITGB2 NLRC3 SIGLEC1 OR2I1 MMP9 SRCAP RAPGEF1 D2HGDH AC016708.2 DERL3 APLNR LAX1 IGKV2D-28 TRABD WDFY4 MEF2D PLXNB2 SNHG32 STAT5A SDF2L1 CD68 ZAP70
IGKV1-12 IGKV1-6 NRROS GGA2 PTK2B RP11-302M6.4 FBLN2 CCL21 PRKD2 RAB11B JAK3 GRK2 CD27 TNFRSF14 GRAP ARHGEF10L LZTR1 GAA TBC1D22A HINT3 CD4 IGKV1D-16 SPON2 TMC8 MAU2
RBM14-RBM4 NAPSB SHANK3 ADGRA2 KMT2B MAN2B1 RP5-877J2.1 ADCY7 PSMB10 ATP13A2 IGHGP IGHV2-5 KLF13 CYP27A1 IGHV3-54 FBN3 PSD4 HDAC5 MYO9B GTPBP1 FKBP8 MXD4 TMC5 CTXN1 TECPR1
MED16 FAM180B H4C2 NFATC1 PARP10 IGHV3-33 CCDC88C SLC15A3 RP11-1109M24.13 SGSH LEMD2 AC111155.1 RPL7P1 CD48 DOCK8 FZR1 TRBC2 IGKV1OR2-6 CD37 IGKV2-4 DACT3 LCK FBXL14 CH17-60O17.5 IGHG4
SNRPEP6 ZBTB45 AKNA TBC1D10C SH2D3C UPF1 DGKA CETP LRP5 IGKV2D-30 GAK RASAL3 NOTCH1 MAN2B2 ARHGAP30 IGLV1-51 TRAC MGAT4B COPE TMEM127 TMEM176B MED24 SIPA1 SLC38A10 SETD1A
RP11-174E22.2 CXXC1 C1QB ACP5 H4C9 A1BG CD79B KIAA2013 CCL19 ORMDL3 MAST3 PLA2G2D CD3E SKI CTBP1 GMPPB PIGL ATP13A1 CD151 MEGF6 TAPBPL IL2RB KANSL1 SCNN1D PIK3CD
LRRC25 BGN PNPLA6 SETD1B IGLV3-27 IGHV1-69-2 FKRP TAS1R3 RXRA TRBC1 ZDHHC8 GPAT2 CTDP1 ANAPC2 ZNF638 WFS1 IGKV1OR2-108 MS4A1 ECI1 CYP2E1 GMIP TKFC CDHR5 TAT MLLT6
RNF44 ADA2 RNH1 RAC2 NCKAP1L EMILIN1 GGT5 IGLV2-8 TMEM204 AHSG VPS51 KDM4B NCOR2 ARRDC2 LGALS9 TNFRSF13C PRMT2IP FOXK1 RAD9A PLEKHM2 FBXW7 IGKV6-21 FCMR IGHA1 FAM20C
PECAM1 RPS10-NUDT3 SERPINF2 LTBP3 APOB VWF FURIN SPHK2 IGLV1-40 SELPLG CSNK1G2P1 AHDC1 CAMTA2 HDAC10 LMF2 TNFSF12 MBL2 IGHV4-61 MRNIP TAGAP PRR12 CD38 HAGH PLVAP AC007192.4
